# ZBTB9 (zinc finger and BTB domain containing 9)

Organism: Homo sapiens
Source: ChEA3, GTEx co-expression library
Content: the 300 genes whose expression follows the factor's most closely across GTEx samples

Co-expressed genes (300):
CDKN2A, MILIP, BAIAP3, FAM163A, MIR7-3HG, PRL, SIX6, CSTF3, POU1F1, ZP1, MED19, CTR9, AP3D1, IGSF1, QSOX2, CBX8, C21orf58, LHX3, GPR50-AS1, COL22A1, UBE2Q1, CHST8, TP53BP1, RPGRIP1L, TRRAP,
CITED1, PRR14L, AEN, POLR1B, POMC, MYO15A, GH1, DNAJC14, ERCC2, DCAF13, BPIFB3, PHF21B, REC8, RIMBP2, NEUROD4, PRMT6, FAF2, SLC4A8, WDR5, CNOT9, SMG8, ARHGAP36, LINC01201, ASIC4, YIPF2,
U2AF2, GEMIN6, VPS33A, NNAT, ARFGAP1, CSNK1G1, NUP62, TBC1D32, KSR2, MOCS3, GHRHR, ZFR2, POLR1C, INTS7, FAM86EP, RRP1B, AK6, DZIP3, RIC8A, RUVBL1, B9D1, PTRH2, ZNF544, GPR50, GCC1,
PROP1, CCDC181, CFAP91, UTP18, FDXACB1, TUSC3, MAGED1, VWA5B1, WDR54, SCG5, FAM227A, FSIP1, PDCD11, ZNF667, JKAMP, LRRC56, MARCHF4, CFAP95, LINC00452, TRMT5, RPL26L1, INTS14, GARS1, SEC22A, ARF1,
SYNGAP1, IQCC, CFAP119, LINC00632, TP53RK, ANKRD11, MIR503HG, PTPRN, PRKDC, FANCF, TMEM63C, CUL7, GOLGA3, VWA7, CLBA1, CCDC74A, ZSCAN22, YRDC, KHSRP, TTC5, TAF1A-AS1, C6orf52, PCSK1N, MRPL17, NAALAD2,
DZANK1, PLD3, KPNB1, ATG13, NELFCD, RNF40, FICD, CPSF3, RPL7L1, CCT3, RAN, CHGB, NOP56, GSPT2, CHPF2, MSL3B, INSM1, STK33, COL11A2, PMS1, MIEF1, NLRP1, BICDL1, METTL13, SLC39A3,
SMPD4, NOL6, LMNB2, GSTO2, CAD, ZNHIT2, IFT70B, HTATSF1, TIPIN, NSG1, FAM53A, UBE2J2, TRAPPC4, SMARCB1, LINC00449, SYMPK, RNF6, LINC01776, FBXW9, SUPT5H, C10orf88, NIP7, ZMYND8, SRSF9, HARBI1,
PRPF8, IGF2BP1, KTI12, EDC3, FAM86JP, ILF2, ZNF132, PACRG, ZBED8L, CGA, IFT56, TDP1, CHD5, LCMT2, POP1, THUMPD3, MEG9, XPO5, OTOS, CDCA3, POLR1A, SART3, LINC00683, FANCL, WDR3,
ETV4, CPNE7, NUCLEOLIN, SCFD1, CSTF1, EIF2AK4, MARS1, BSCL2, GOSR2, MOK, LMLN, PRPF4, HUWE1, LINC01465, MIS18A, CENPBD1P, GOLGA2, HNRNPK, DIABLO, MTRFR, RAD17, GHSR, STX18, PRPF19, TPI1P2,
NSMCE3, BRIP1, EXTL3-AS1, HFM1, C3orf38, SRP54, TWNK, CDC25A, ATR, CCDC74B, KLHL12, WDR35, ZMYND19, MIAT, DOLK, GTF2F1, NOP2, LHB, BRCA2, TSNAXIP1, PPAT, TMEM216, PIP5K1A, CNOT10, TTC3,
SEC23B, EMC10, HDAC2, C14orf39, LRIF1, CBX5, GJB7, GDF9, SNRNP40, CENPS, RFX1, RADX, CDRT4, IFT27, MPHOSPH9, PIGV, HSPA4, SEC13, SETBP1, IARS1, UNC79, DNAI1, ZSCAN1, RSPRY1, NFIB,
C5orf63, EYA3, RTBDN, TRPC3, TCF7L1, MDH1B, YARS1, ZNF574, MSI1, RAE1, SMC6, DPH1, DNAJC9-AS1, TM9SF4, EPRS1, DNAL4, CCDC24, HARS1, PSPH, CCT5, STK4-DT, CELF3, ALG8, TXLNA, MIR4453HG
